Set: PMC1235815__F7
Species: Homo sapiens
Database: Harmonizome dataset PFOCR Pathway Figure Associations 2024
Description: Possible ATM pathways contributing to polyomavirus replication (see Discussion) (Pathway Figure Optical Character Recognition, )
Study: PMC1235815
Link: https://pfocr.wikipathways.org/figures/PMC1235815__F7.html
Set type: pathway
Association: protein-pathway associations extracted from figures in published literature
Measurement: association by literature curation

Genes (7):
ATM BRCA1 C2 CDC25A CDC25C CDK2 MDM2
